# dephosphorylation

Organism: Arabidopsis thaliana
Source: Gene Ontology annotations
Aspect: biological process
Evidence codes: IDA direct assay; IMP mutant phenotype; ISS sequence or structural similarity

The process of removing one or more phosphoric (ester or anhydride) residues from a molecule.

Genes annotated directly (6):
- TAP38 (thylakoid-associated phosphatase 38): acts upstream of or within, IMP PMID:20176943
- GS1 (Haloacid dehalogenase-like hydrolase (HAD) superfamily protein): involved in, IDA PMID:17136424
- GPP1 (glycerol-3-phosphatase 1): involved in, IDA PMID:17136424
- TOPP4 (type one serine/threonine protein phosphatase 4): acts upstream of or within, IDA PMID:25010794
- TOR (target of rapamycin): acts upstream of or within, IMP PMID:30293201
- PAP8 (purple acid phosphatase 8): acts upstream of or within, ISS PMID:10854785

Further genes annotated to more specific terms (59):
- 5PTASE11 (inositol polyphosphate 5-phosphatase 11)
- 5PTase12 (Endonuclease/exonuclease/phosphatase family protein)
- 5PTASE13 (Endonuclease/exonuclease/phosphatase family protein)
- 5PTase14 (endonuclease/exonuclease/phosphatase family protein)
- ABI1 (Protein phosphatase 2C family protein)
- ABI2 (Protein phosphatase 2C family protein)
- AT1G17340 (Phosphoinositide phosphatase family protein)
- AT1G71710 (DNAse I-like superfamily protein)
- AT2G01900 (DNAse I-like superfamily protein)
- AT2G37440 (DNAse I-like superfamily protein)
- AT3G05640 (Protein phosphatase 2C family protein)
- AT3G09970 (Calcineurin-like metallo-phosphoesterase superfamily protein)
- AT3G14205 (Phosphoinositide phosphatase family protein)
- AT3G16800 (Protein phosphatase 2C family protein)
- AT3G43220 (Phosphoinositide phosphatase family protein)
- AT3G58830 (haloacid dehalogenase (HAD) superfamily protein)
- AT3G63240 (DNAse I-like superfamily protein)
- AT5G04980 (DNAse I-like superfamily protein)
- AT5G20840 (Phosphoinositide phosphatase family protein)
- AT5G27930 (Protein phosphatase 2C family protein)
- ATB BETA (Protein phosphatase 2A, regulatory subunit PR55)
- ATSAC1 (Phosphoinositide phosphatase family protein)
- ATSAC1B (Phosphoinositide phosphatase family protein)
- BST1 (DNAse I-like superfamily protein)
- CVL1 (CVP2 like 1)
- CVP2 (DNAse I-like superfamily protein)
- DSPTP1 (dual specificity protein phosphatase 1)
- EYA (eyes absent-like protein)
- FRA3 (Endonuclease/exonuclease/phosphatase family protein)
- FYPP3 (flower-specific, phytochrome-associated protein phosphatase 3)
- HL (HAL2-like protein)
- IMPL1 (myo-inositol monophosphatase like 1)
- IP5PI (inositol polyphosphate 5-phosphatase I)
- IP5PII (myo-inositol polyphosphate 5-phosphatase 2)
- LPP2 (lipid phosphate phosphatase 2)
- LPP3 (lipid phosphate phosphatase 3)
- LPP4 (Phosphatidic acid phosphatase (PAP2) family protein)
- LPPbeta (Phosphatidic acid phosphatase (PAP2) family protein)
- MTM1
- MTM2 (Myotubularin-like phosphatases II superfamily)
- PAP1
- PAPP2C (phytochrome-associated protein phosphatase type 2C)
- PBCP (Protein phosphatase 2C family protein)
- PEN2
- PP2A-2 (protein phosphatase 2A-2)
- PP2A-4 (protein phosphatase 2A-4)
- PP2C52 (Protein phosphatase 2C family protein)
- PP2C74 (Protein phosphatase 2C family protein)
- PTEN1 (Calcium/lipid-binding (CaLB) phosphatase)
- RHD4 (Phosphoinositide phosphatase family protein)
- SAC8 (SAC domain-containing protein 8)
- SPP1
- SSP4 (SCP1-like small phosphatase 4)
- SSP4b (SCP1-like small phosphatase 4b)
- SSP5 (SCP1-like small phosphatase 5)
- TOPP2 (type one serine/threonine protein phosphatase 2)
- TOPP3 (type one serine/threonine protein phosphatase 3)
- VTC4 (Inositol monophosphatase family protein)
- WIN2 (HOPW1-1-interacting 2)

Identifier: GO:0016311
Parent terms: is a phosphate-containing compound metabolic process
Child terms with annotated genes: protein dephosphorylation (24); phospholipid dephosphorylation (37)
